regulation of mitotic spindle assembly
Schizosaccharomyces pombe, Gene Ontology annotations

Any process that modulates the frequency, rate or extent of mitotic spindle assembly.

Identifier: GO:1901673
Synonyms: regulation of spindle assembly involved in mitosis
Parent terms: is a regulation of mitotic spindle organization; is a regulation of spindle assembly
Regulates: regulates mitotic spindle assembly
Child terms with annotated genes: regulation of mitotic spindle formation (spindle phase one) (1)
Aspect: biological process
Evidence codes: IBA biological aspect of ancestor; IMP mutant phenotype

Genes annotated directly (2):
- pim1 (RCC1 family Ran GEF): involved in, IMP PMID:17476213; IBA
- SPOM_SPBC577.03C (GCN5-related N-acetyltransferase): involved in, IBA

Further genes annotated to more specific terms (1):
cut12
